# sex

Organism: Homo sapiens
Source: Harmonizome dataset GeneRIF Biological Term Annotations
Set type: biological term
Association: gene-biological term associations from literature-supported statements describing functions of genes
Measurement: association by literature curation

An organismal quality inhering in a bearer by virtue of the bearer's ability to undergo sexual reproduction in order to differentiate the individuals or types involved.. Term applied to any organism able to undergo sexual reproduction in order to differentiate the individuals or types involved. Sexual reproduction is defined as the ability to exchange genetic material with the potential of recombinant progeny.|The assemblage of physical properties or qualities by which male is distinguished from female; the physical difference between male and female; the distinguishing peculiarity of male or female. (Experimental Factor Ontology, EFO_0000695)

Genes (335):
RNLS, DRD2, AR, MAPT, FUBP1, MAPK14, IL1A, CTSK, BRCA2, PLK1, CDKN2A, RARRES2, SLCO1B1, HBA1, PLEKHA7, RGN, GNAS, HMGCR, MLH1, MAOA, NR1H3, F8, ACP1, HHEX, COL1A1,
L1CAM, UGT2B17, MAPK1, SERPINE1, LIPC, RELA, CCND1, PPARA, FASN, ANKH, IL23R, SNCA, BRAF, XPC, SRD5A1, MIR27B, INSL3, OXTR, ATRX, ERCC5, USF1, MEIS1, ADD1, SLC6A3, TLR8,
SHOX, KRAS, TACR1, COL11A1, STK11, PARP1, GNRH1, SOX2, TERT, LEP, PGR, WNT5A, CTLA4, MMP1, SCGB1A1, KMT2A, IL26, SNAP25, CHGB, CRY1, MMP2, DAOA, GPX1, RHD, HAMP,
MIR21, IL17RA, ESR1, MMP9, AHSG, DMRT1, VDR, FOXP2, SOX3, PCMTD1, ABCG5, GCLC, TACR3, CYP2D6, NANOG, SLC6A4, FGG, ANXA11, ADA, CYP19A1, SOST, CNDP1, ZDHHC7, SOD2, NAMPT,
IL2, SOX11, SOD1, SRY, MAPK3, ALDH2, GGT1, FGF9, SOX9, TTR, GHR, LRRK2, GABRA2, NOS3, HFE, PCSK1, APOD, VEGFA, TAC3, RSPO1, TFPI, CRP, CAMP, JAZF1, DICER1,
DRD4, IRAK1, NR1I2, HTR1A, ANGPTL6, LIPE, SOX10, ST18, FTO, CETP, CYB5A, MIR124-3, PDCD1LG2, EDN1, HSD17B3, HSD17B12, MIR155, CLU, GRN, MC1R, MTTP, IGFBP1, PTGDS, TP53, IL12B,
IL17A, AGT, LIN28A, CAV1, RORA, SORCS1, PHF1, TCF7L2, ELANE, IFNG, PTPN22, XRCC1, IL6, CYP1A1, ABCG2, PBX4, TRPV1, ABCG8, IRS1, PRAME, SLX4IP, IL10, CTNNBIP1, ERCC4, LEPR,
CILP2, NDRG2, LHCGR, DDX3Y, SULT2A1, SRD5A2, APOE, ZNF804A, UGT2B7, SLC6A2, UCP3, ALK, DLG1, C3, MIR103A1, INSIG2, HOXA10, PPARGC1A, HTR2A, CXCL8, ABCB1, HLA-B, GSTM3, GPT, CDH5,
CYP3A4, ENHO, GSTM1, MT-ND1, ADIPOQ, TLR7, PTP4A3, DKK1, CST3, KIT, WWOX, CYP2C8, GHRL, TNFRSF6B, MBL2, GATA4, IL1B, GOT1, ZAN, CLOCK, ACE, MECP2, TAS2R38, TTF1, PGAM4,
CYP3A5, P2RX7, HTT, CYP2C19, SLC11A1, TNFRSF10A, GRPR, CRHR1, WDR5, FMR1, LCN2, CXCR4, IDE, MTOR, LEPQTL1, ZDHHC21, KISS1, INS, MIR9-3, MAP3K1, COMT, EGF, EGFR, IGFBP3, MMP3,
H2AX, CBX2, HSD17B2, NCAN, PER2, SLC2A9, PROS1, CYP17A1, CXCL12, ADM, DAOA-AS1, GSK3B, POU5F1, SHBG, RXRA, TMEM43, ANKK1, CYP2B6, INHA, PPARG, NPPB, MTHFR, TPH1, TLR9, POMC,
ABCC1, UGT1A1, BRCA1, AIRE, CYP1A2, KCNH2, THY1, MUC5B, SDCCAG8, KIF11, PLA2G7, MGMT, APOA1, RAB25, SMAD4, NR3C1, S100B, JAK2, IRF4, HNF4A, SFTPD, IGFBP2, MIR122, PPY, FOXL2,
CACNA1C, NR0B1, TGFB1, BHLHA9, IGF1, RUNX2, AKR1C3, APBB1, TTC12, CYP1B1, CERS6, CALB2, NR5A1, SUZ12, PTGS2, CASP6, MIR124-2, PTPN11, ESR2, IL9R, SORL1, BDNF, UGT2B28, BGLAP, IFNL3,
VWF, MAMLD1, HSD17B1, STAR, ACP5, FABP2, MAP3K4, RRP9, ZFPM2, NQO1
